# adult peritrophic membrane

Organism: Drosophila melanogaster
Source: FlyBase phenotype annotations (phenotypic class, or the anatomical structure affected)

Peritrophic membrane of the adult.

Genes whose perturbation gives this phenotype (2):
- drd (drop dead): drd<MI15121-TG4.1> PMID:29371099; drd<1> PMID:29371099; drd<lwf> PMID:29371099
- Hand (hand): Hand<173> PMID:17904115

Identifier: FBbt:00005829
Parent terms: is a peritrophic membrane; part of adult midgut
